Organism: Rattus norvegicus
Source: Gene Ontology annotations
Aspect: biological process
Evidence codes: ISO sequence orthology

Genes annotated directly (2):
- Swap70 (switching B-cell complex subunit SWAP70): involved in, ISO
- Wnk1 (WNK lysine deficient protein kinase 1): involved in, ISO

GO term: negative regulation of cell-cell adhesion mediated by integrin
Any process that stops, prevents, or reduces the frequency, rate, or extent of cell-cell adhesion mediated by integrin.
Identifier: GO:0033633
Synonyms: negative regulation of cell-cell adhesion mediated by integrin complex
Parent terms: is a negative regulation of cell-cell adhesion; is a negative regulation of cell adhesion mediated by integrin; is a regulation of cell-cell adhesion mediated by integrin
Regulates: negatively regulates cell-cell adhesion mediated by integrin
